# lncATB

Organism: Homo sapiens
Source: LncTarD

Positively regulated targets (1):
- TWIST1 (twist family bHLH transcription factor 1): Breast cancer, ceRNA(miR-200C), cell migration(+);cell invasion(+);cancer progression(+);epithelial to mesenchymal transition(+);prognosis(-); PMID 30518916
